GO term: cation binding
Species: Drosophila melanogaster
Database: Gene Ontology annotations
Description: Binding to a cation, a charged atom or group of atoms with a net positive charge.
Identifier: GO:0043169
Parent terms: is a ion binding
Child terms with annotated genes: AMP binding (3); glycine binding (1); cocaine binding (1); thiamine binding (1); thiamine pyrophosphate binding (5); phosphatidylcholine binding (5); acetylcholine binding (1); metal ion binding (1157); serotonin binding (2); L-glutamine binding (1); L-leucine binding (1); S-adenosyl-L-methionine binding (5)
Aspect: molecular function
Further genes annotated only to more specific terms: 1168
Evidence codes: IEA electronic annotation

Genes annotated directly: enables, IEA (12):
- AGBE (1,4-Alpha-Glucan Branching Enzyme)
- alph (alphabet)
- Amy-d (Amylase distal)
- Amy-p (Amylase proximal)
- Amyrel (Amylase related)
- CG10417 (uncharacterized protein)
- CG17598 (uncharacterized protein)
- CG17746 (uncharacterized protein)
- CG7115 (uncharacterized protein)
- Nil (Nilkantha)
- Pp2C1 (Protein phosphatase 2C)
- Ppm1 (Ppm1)
